Organism: Homo sapiens
Source: Probes & Drugs

Targets (4):
- PLAAT2 (phospholipase A and acyltransferase 2): cellular pActivity 6.8
- PLAAT3 (phospholipase A and acyltransferase 3): cellular pActivity 7.0
- PLAAT4 (phospholipase A and acyltransferase 4): cellular pActivity 6.2
- PLAAT5 (phospholipase A and acyltransferase 5): cellular pActivity 7.5

Compound: LEI110
